CORL311
Homo sapiens, Harmonizome dataset CCLE Cell Line Gene Expression Profiles

disease: carcinoma, small cell (Cell Line Ontology, CLO_0002591)

Set type: cell line
Association: gene-cell line associations by differential expression of gene across cell lines
Measurement: gene expression by microarray

High expression (606):
FAT3, SH2D6, APOBEC4, ITPRID1, ATG5, CLEC4G, LOC643923, PDSS2, AASDHPPT, SRCIN1, MTRES1, GNG13, EMILIN3, CACNG2, CCSER1, KRT2, SLITRK4, USP28, BEND3, PDE2A, MCF2L-AS1, RTN4IP1, HOXA2, HMX2, APBA2,
ARMH4, CUL5, PSD2, TAMALIN, ACAT1, DIXDC1, DTD1, TTC12, ZW10, MSANTD4, PITRM1, CNP, SHANK2, SOBP, SNRNP200, PIMREG, ZDHHC13, NKAPD1, MRPS26, ALG9, LINC00471, LINC00294, CLEC4GP1, RAB39A, KBTBD3,
MIR9-1HG, RND2, TRPM5, LOC653739, CNPY1, ATP8A2, RSPO4, CCDC14, NEUROD2, LRRC8B, ZBTB3, OGDHL, YPEL2, CWF19L2, SNRPE, LYPLA1, GNL1, LINC02381, RGL1, NRTN, FAM217B, IL17RB, TXNL4A, CELF4, DLAT,
PTPRT, ELMOD1, ZBTB44, VMA22, MLH3, AZGP1P1, ACRV1, TMEM132C, POU2AF2, POU2F3, KLK12, BMX, AVIL, CPLX3, SYN3, LSAMP, PP12719, TULP4, POU4F1, TKFC, ZNF2, DCUN1D2, DUSP28, TBC1D24, SV2B,
LOC100505774, OBSCN, NPAT, TMEM74B, ST6GALNAC3, B3GAT1, SRPK3, MYH8, GPR12, DDX25, RASD2, CALHM1, PSTK, DRD2, FCN3, AFDN-DT, FAM193A, PYGM, CCAR2, ACADSB, XKR6, MDH2, CARS2, PCMTD2, DHX33,
RCOR2, DGCR5, TSHZ1, DGKI, OLIG1, MYT1, METTL16, LOC93622, USPL1, CHAT, SRL, AADACL2, GOLGA7B, FAM184A, RBM8A, POLR2G, INO80C, NRG2, RP9P, MYOM2, MACROD1, SIM2, ARNT2, IGSF21, ESPN,
CELF1, ZNF853, CTNNA2, TTYH1, KRT72, KCNC1, LHFPL5, UQCC3, GID8, SLX4IP, FZD3, ANO7, RDX, TIMM8B, MCF2L, SKAP2, CACNA2D2, GRIK2, NAALADL1, KIF1A, NAP1L4, IFT70A, TFAP2E, DDX10, HMGCLL1,
KIAA1210, CUL4A, TMEM212, NPPA, RAPGEF5, H3-3B, LRRC10B, SMTNL2, CCM2L, TFDP1, PLEKHB1, DCLK1, SLC18A3, ARHGAP20, TREH, PIN4, KBTBD7, ZNF334, CORO2B, MCM3AP-AS1, ARHGEF19, TRIM13, BTBD8, HCK, NOXO1,
MRPS5, COL2A1, OBI1, ADARB2, HPCA, SOX12, AIPL1, PLCXD3, ACBD6, HOXC9, TRAF3IP2-AS1, DMRTB1, EPS15L1, PACS2, HDAC2, SAP25, SOX9, CFDP1, INTS6, KCNJ4, GPR26, IGDCC3, SNRNP27, RASSF6, STARD7,
DGKZ, ETV7, MGC2889, RGS13, CABP1, LOC692247, SERP2, NT5DC3, PLD6, PPIA, HAP1, TGIF2, SBNO1, PDE6D, L3MBTL4, POLR2I, CDKN1C, ACKR3, DANCR, FDX1, SLC35F4, SPSB4, SYNDIG1, JRKL, PLEKHA8P1,
PUS7, WSCD2, ZMYM2, GRK4, PDCL2, LOC284600, LIN28B, RBFOX1, HOXC5, MZF1, SCN3B, RNF32-DT, SRD5A1, PEMT, DZANK1, MZT1, MEGF11, FAM110A, TRIM44, TMEM169, PCID2, EN2, CDH22, PPP1R17, ERICH4,
QRSL1, C11orf65, INTS2, RSKR, DYDC2, ZNF8, SCN4B, PDZD4, DLGAP2, KBTBD6, SLC35F2, GRM3, USP47, NLK, SOX11, NCOA6, SFRP5, TNFSF8, HOXC4, STX8, PPAT, ALDH8A1, MTCH2, CDK8, PAXBP1-AS1,
LOC441204, RNF24, FAM124A, SLC35D4, SYNGR3, RBM38, PIH1D2, AIMP1, ALKBH8, HERC2, ANKRD13B, MAPK10, STAU1, RNF187, POU6F1, MATK, ANKRD34C, ACACA, ATAD2B, MT3, NOL4L, CRLF3, MECP2, GPC2, MPP2,
PGAM2, MED17, AFDN, NHLH1, LSM14B, RABGEF1, SETBP1, PTS, DNAJC24, NDRG3, HOXA-AS2, LOC100128840, RUFY3, OVOL3, LRFN4, PIK3R5, SNHG20, EIF2S2, CPLX1, CEP131, MIB2, CYRIA, RO60, SLC27A5, HS6ST3,
CAMKV, GALNTL5, SLC68A1, KIT, ZFR2, SH2D4B, ISM2, SEPTIN7P2, COLGALT2, PABIR3, NBEA, SCGB2A1, MRPL23, ZMIZ1, B4GALT5, RCBTB1, SS18L1, COX5B, TMPRSS5, SEMA6C, ADGRB2, TCAM1P, MGA, BUB3, PSMF1,
TEX30, RBP3, TUBA1A, ZNF396, TBC1D30, KRTAP8-1, CIAO1, IPO7, MYH7B, YPEL3, MTURN, GNG4, MNT, SPIB, SMIM26, RPAIN, LY6H, GRM5, PIGP, UBN2, ANKRD33, SEPTIN3, NEFH, FARP2, SP4,
SMYD1, FAM222A, H3C11, LINC00515, LINC02145, TNNI1, RHOBTB1, TIGD3, MYO1H, FAN1, CPB1, COBL, AZGP1, AP3M2, CDC25B, TCP10L, IL12A, ALOX12B, CHST8, ZNF418, USP37, RSPH1, DISP3, PDZRN4, DPYSL5,
RTN4R, NWD2, KAT2B, TUBG2, LOC100507316, CTNNBIP1, PPP1R1B, KRT73, ZNF337, TMTC4, COL9A3, TSPAN18, PLEKHG4B, SLC30A9, GNAZ, PARD6A, ACVR2B, ABCA5, LOC100505938, RTL6, FGD4, LINC00052, ZNF652, SLC8A2, ASB1,
H1-5, GSTA4, DMRT3, COL11A2, KLK11, FAM81A, GAB2, WIPF3, GCOM1, IGHV3-72, TIMM10B, MNX1, TMEM74, UBAC2-AS1, PELI2, WSCD1, VAPB, HOXA3, THYN1, ADCYAP1R1, ULK2, NCAN, KDM6B, KCNRG, OLFM3,
GFI1B, KBTBD11, PBX4, NASP, CSRNP3, ZFP42, AGPAT5, CNTN6, PLA2G4A, MTMR9, LOC441179, NFATC1, RIMBP2, IL13RA1, CASP9, RBFA, PDS5B, LOC148709, CNNM1, BZW2, HS3ST4, GDPD1, FN3K, COXFA4L2, PLPPR1,
MCF2, CRNKL1, SCAF8, COA5, HOXC11, RGS16, UPF3A, GANC, SDK1, CACNA1B, LRRC8C-DT, SLIT1, ZBTB42, GPR180, UBE2M, RPL3L, IGKV4-1, PPP1R10, GNAT3, SLC25A48, NARS2, PAK3, AARSD1, ATG9B, GRM2,
TSPOAP1, TMEM121B, TERT, HOTAIRM1, FLJ22184, BIVM, RHBDL1, LOC100294362, CERK, C15orf61, ANTKMT, INTS6-AS1, QSER1, NT5C3A, CRTAC1, CSTF3, TMEM108, CDC42, BKGD, DNAJC28, POU2AF3, ENAH, ZNF805, GPR6, HOXA4,
HOXA1, CLXN, COL25A1, VPS36, CRACD, HTATSF1, HOXD1, MUC6, YTHDF1, JAKMIP1, ALYREF, TEX55, LOC284023, MIB1, LOC728024, CLMN, TSPYL6, ETV2, CABP7, ZNF24, NDUFA7, CHDH, MARCKSL1, CFAP65, ASPNAT,
LYRM9, SSRP1, HOXD3, ZNF397, IMP4, WASF3, ADNP, COPRS, PIK3C2B, AGO1, CNR1, SOX1, RBBP5, TNFRSF25, ZFHX3, MYBPC2, KLF13, ZC3H4, ANO8, TNRC6C, DIRAS2, RFPL1S, HARBI1, BTF3L4, PASK,
ATP6V0A2, PROX1-AS1, GAD2, CCDC197, GTF2H5, SLURP1

Low expression (292):
PRAP1, MCL1, ARRDC2, ICOS, LAPTM4A, LOC100506371, ABCC1, S100A10, ATP6V0E1, LOC100127974, SETD7, EIF2D, SEC24D, OTUD5, MOV10, RIC1, PHF2P1, ASB6, HCCS, ABRACL, HSPA4, LOC153684, TM9SF1, PPP3CC, TEX35,
GMPR2, TMED7, SHISA5, LOC100505797, IL6ST, TMBIM6, SLC35A2, S100A11, FKBP15, TPGS1, CASP7, DAD1, SPATA31E1, UTRN, GUCY2C, PCYT1A, C14orf119, CYB561A3, ETFB, ABCC6, SLC66A3, MAPKAP1, GALNT10, UBAP1, MOCS2,
HEXB, KIAA1191, MAGT1, NEDD4, M6PR, RPS14, TRIM68, LMAN2, CD99P1, NECAP2, ZNF674, VAMP3, LOC145694, SURF4, RBMS2, CLDN2, NR0B1, PCDH15, SEC61B, TMEM204, LOC339352, PLAC1, COPA, HDAC3, PLGRKT,
TMEM109, CTTNBP2, DECR1, TMEM39A, AP3B1, CERS2, LOC339975, CDK16, SUCLG2, TOX4, CTDSP1, MAPK9, SIL1, ARAF, WDR1, STK32C, KDELR1, CFAP100, COPB2, TOR1B, CD164, PLSCR2, PIGO, OSBPL3, EVA1B,
CAST, BLVRB, ADH7, CYREN, HADHB, LPP, CHRD, HCST, PAGE4, PLIN3, SEPTIN2, ZER1, CDC23, OXA1L, LRP10, SLC35F5, HMGXB3, ECPAS, FAM167A-AS1, ACSF2, OAZ1, SEC61A1, RBM22, PRKAG1, PACSIN3,
MOB1A, PTPA, MSL3, MRPL52, FTSJ1, ZRANB2-AS1, CIZ1, CNN2, TP53TG1, C20orf173, JAML, MCFD2, SH2D4A, HMGB4, PELO, LDAF1, HSD17B11, ZFP36L1, UBE2Z, GOLT1B, TACR3, FBXW5, ACTB, EFCAB14, ZC3HAV1,
ABCF3, TNFAIP3, ADGRG3, SH3KBP1, DMBX1, PFN4, MRPL50, TXNDC11, RAB27A, SMAD3, SHCBP1L, GMFB, KLHL5, CPNE4, BOLA3, IGFBP1, PAK1, RAB9A, CTBS, P4HB, NFKB1, TPRA1, GPR108, APEX2, IGHV4-34,
NR2E1, CLTA, NUMB, TMEM259, ELOVL1, CLTB, BPNT2, DNAJC10, NFKBIZ, B4GALT7, RAP2B, BPIFA2, SPPL2A, TWSG1, SLC30A5, LNPEP, MYL6, RFT1, CROT, ADIPOR2, COPS7A, TRAPPC3, LCAT, NOP2, MGP,
TNK2, ANXA2, CLPTM1, MICA, STX4, SLC18B1, SNX1, ZBTB26, CARTPT, CLINT1, INVS, MBTPS1, TRAM1, FAM120A, EMC3, TMEM43, ARL8B, AGA, CDKN1A, NCOA4, TMEM115, RHOA, HARS1, TXN, CYP2C19,
SRMS, LDAH, VPS18, SLC39A1, REST, N4BP2L2-IT2, ESYT1, LINC00494, ERLIN1, BAG3, TEX264, SH3GLB1, HEXIM1, COQ2, DUSP11, SP110, ACTC1, SPAG1, CTSO, VCP, AP2M1, NRBP1, SERINC5, ERGIC2, IQGAP1,
TBC1D9B, SGMS1, ALAD, YIPF5, MAST3, STS, GDE1, ERCC1, SRA1, GMPPA, CD58, CCDC172, ITPRID2, S100A13, ANXA5, TMEM245, EOGT, PHC3, ADTRP, BCL3, NUDT17, FCHSD1, CST4, HMGA1P4, NFKBIA,
WFDC13, SUMF1, NUCB1, MYOD1, GPAA1, ZNF366, FYCO1, TNFAIP8, SLIT2-IT1, SPATA7, NCSTN, CD300C, HMGCL, LYSMD3, COL21A1, SYPL1, NBPF3
